Disease: adult neuronal ceroid lipofuscinosis
Species: Homo sapiens
Database: GenCC gene-disease validity submissions
Identifier: MONDO:0019260

Genes (2):
- DNAJC5 (DnaJ heat shock protein family (Hsp40) member C5): moderate (autosomal dominant, ClinGen) PMID:21820099 PMID:22073189
- CTSF (cathepsin F): definitive (autosomal recessive, ClinGen) PMID:3513975 PMID:16508006
